Organism: Homo sapiens
Source: Alliance of Genome Resources disease annotations
Evidence codes: IAGP association of genotype and phenotype; IDA direct assay; IEA electronic annotation; IEP expression pattern

Associated genes (132):
- IL1B (interleukin 1 beta): implicated, IAGP PMID:15470475 | marker, IEP PMID:22660635
- IL1RN (interleukin 1 receptor antagonist): marker, IEP PMID:20805419 | implicated, IAGP PMID:17176440
- SNRNP70 (small nuclear ribonucleoprotein U1 subunit 70): implicated, IDA PMID:22454191
- IL2 (interleukin 2): implicated, IDA PMID:6421522
- VIM (vimentin): implicated, IDA PMID:3780056
- C3 (complement C3): implicated, IDA PMID:7510492
- SELL (selectin L): marker, IEP PMID:20512127
- RETN (resistin): marker, IEP PMID:21885493
- IL21 (interleukin 21): implicated, IAGP PMID:23236436
- BANK1 (B cell scaffold protein with ankyrin repeats 1): implicated, IAGP PMID:18204447
- CTLA4 (cytotoxic T-lymphocyte associated protein 4): implicated, IAGP PMID:18185908
- ADAMTS13 (ADAM metallopeptidase with thrombospondin type 1 motif 13): marker, IEP PMID:12935979
- CX3CR1 (C-X3-C motif chemokine receptor 1): marker, IEP PMID:21180278
- MT-ATP6 (mitochondrially encoded ATP synthase 6): implicated, IAGP PMID:18708297
- CYP1A1 (cytochrome P450 family 1 subfamily A member 1): implicated, IAGP PMID:19561157; IAGP PMID:10599336; IAGP PMID:14611903
- DEF6 (DEF6 guanine nucleotide exchange factor): implicated via orthology, IEA based on Def6 (Mmu)
- CCL4 (C-C motif chemokine ligand 4): marker, IEP PMID:16924394
- CCL2 (C-C motif chemokine ligand 2): implicated, IAGP PMID:20414371
- TLR7 (toll like receptor 7): implicated via orthology, IEA based on Tlr7 (Mmu) | implicated, IAGP
- RPL12 (ribosomal protein L12): implicated, IDA PMID:11161982
- TRAF3IP2 (TRAF3 interacting protein 2): implicated via orthology, IEA based on Traf3ip2 (Mmu)
- SNRPD1 (small nuclear ribonucleoprotein D1 polypeptide): implicated, IDA PMID:12571858 | implicated via orthology, IEA based on Snrpd1 (Rno)
- ELN (elastin): implicated, IDA PMID:12643515
- IRF8 (interferon regulatory factor 8): implicated, IAGP PMID:27021335
- HLA-DRB1 (major histocompatibility complex, class II, DR beta 1): implicated, IAGP PMID:12651073; IAGP PMID:21658414; IAGP PMID:20191587
- CIITA (class II major histocompatibility complex transactivator): implicated, IAGP PMID:17693604; IAGP PMID:15897313
- EPOR (erythropoietin receptor): implicated, IDA PMID:23151030
- PRDM1 (PR/SET domain 1): implicated via orthology, IEA based on Prdm1 (Mmu)
- SNRPC (small nuclear ribonucleoprotein polypeptide C): implicated, IDA PMID:8647956
- MIMS2 (mitochondrial inner membrane structural 2): implicated via orthology, IEA based on Mims2 (Mmu)
- APOA1 (apolipoprotein A1): implicated, IDA PMID:20131231
- IL21R (interleukin 21 receptor): implicated, IAGP PMID:19644854
- RO60 (Ro60, Y RNA binding protein): implicated via orthology, IEA based on Ro60 (Mmu)
- MAN2A1 (mannosidase alpha class 2A member 1): implicated via orthology, IEA based on Man2a1 (Mmu)
- RC3H1 (ring finger and CCCH-type domains 1): implicated via orthology, IEA based on Rc3h1 (Mmu)
- IFNG (interferon gamma): marker, IEP PMID:22759859; IEP PMID:22660635
- PLD4 (phospholipase D family member 4): implicated, IAGP | implicated via orthology, IEA based on Pld4 (Mmu)
- SOD2 (superoxide dismutase 2): implicated, IAGP PMID:14611903
- RASGRP1 (RAS guanyl releasing protein 1): implicated via orthology, IEA based on Rasgrp1 (Mmu)
- GSTM1 (glutathione S-transferase mu 1): implicated, IAGP PMID:20226777
- CAST (calpastatin): implicated, IDA PMID:12367559
- MKI67 (marker of proliferation Ki-67): marker, IEP PMID:21693493
- MTA2 (metastasis associated 1 family member 2): implicated via orthology, IEA based on Mta2 (Mmu)
- POLB (DNA polymerase beta): implicated via orthology, IEA based on Polb (Mmu)
- CRP (C-reactive protein): implicated, IDA PMID:8261665; IDA PMID:17014014
- TFPI (tissue factor pathway inhibitor): marker, IEP PMID:11709459
- C4A (complement C4A (Chido/Rodgers blood group)): implicated via orthology, IEA based on C4b (Mmu) | implicated, IAGP PMID:17503323
- CD40 (CD40 molecule): implicated, IAGP PMID:21914625; IAGP PMID:23256180
- IL17A (interleukin 17A): marker, IEP PMID:20493423; IEP PMID:22660635
- TAB3 (TGF-beta activated kinase 1 (MAP3K7) binding protein 3): marker, IEP PMID:22660635
- HSPA1L (heat shock protein family A (Hsp70) member 1 like): implicated, IAGP PMID:20498198
- IL5 (interleukin 5): marker, IEP PMID:23054011
- FAS (Fas cell surface death receptor): implicated via orthology, IEA based on Fas (Mmu) | marker, IEP PMID:9182923; IEP PMID:7531628 | implicated, IAGP PMID:23053964
- STAT4 (signal transducer and activator of transcription 4): implicated, IAGP PMID:23049788; IAGP PMID:18803832; IAGP PMID:22729903; 3 more
- MMD (monocyte to macrophage differentiation associated): marker, IEP PMID:31684818
- RXRA (retinoid X receptor alpha): implicated via orthology, IEA based on Rxra (Mmu)
- PPARG (peroxisome proliferator activated receptor gamma): implicated via orthology, IEA based on Pparg (Mmu)
- LYN (LYN proto-oncogene, Src family tyrosine kinase): implicated via orthology, IEA based on Lyn (Mmu)
- SELP (selectin P): marker, IEP PMID:20179168
- MMP1 (matrix metallopeptidase 1): marker, IEP PMID:9972954
- SNRPD2 (small nuclear ribonucleoprotein D2 polypeptide): implicated, IDA PMID:11823543
- PGF (placental growth factor): marker, IEP PMID:19276301
- TNFRSF13B (TNF receptor superfamily member 13B): implicated via orthology, IEA based on Tnfrsf13b (Mmu)
- BLK (BLK proto-oncogene, Src family tyrosine kinase): implicated, IAGP PMID:19180478
- EP300 (EP300 lysine acetyltransferase): implicated via orthology, IEA based on Ep300 (Mmu)
- TAP2 (transporter 2, ATP binding cassette subfamily B member): implicated, IAGP PMID:12634240
- UNC93B1 (unc-93B1 regulator of TLR signaling): implicated via orthology, IEA based on Unc93b1 (Mmu)
- NOD2 (nucleotide binding oligomerization domain containing 2): marker, IEP PMID:21886831 | implicated, IAGP PMID:16642031
- C4B (complement C4B (Chido/Rodgers blood group)): implicated via orthology, IEA based on C4b (Mmu) | implicated, IAGP PMID:17503323
- CDKN1A (cyclin dependent kinase inhibitor 1A): implicated via orthology, IEA based on Cdkn1a (Mmu)
- IFIH1 (interferon induced with helicase C domain 1): implicated via orthology, IEA based on Ifih1 (Mmu)
- LBR (lamin B receptor): implicated via orthology, IEA based on Lbr (Mmu)
- TAB2 (TGF-beta activated kinase 1 (MAP3K7) binding protein 2): marker, IEP PMID:22660635
- F2 (coagulation factor II, thrombin): implicated, IAGP PMID:21239755; IDA PMID:20807656
- SNRPD3 (small nuclear ribonucleoprotein D3 polypeptide): implicated, IDA PMID:17640359
- MIR146A (microRNA 146a): marker, IEP PMID:22660635
- MIR23B (microRNA 23b): marker, IEP PMID:22660635
- SLC11A1 (solute carrier family 11 member 1): implicated, IAGP PMID:21233146
- VCAM1 (vascular cell adhesion molecule 1): marker, IEP PMID:18693542
- ESR2 (estrogen receptor 2): marker, IEP PMID:17874259; IEP PMID:20627037 | implicated, IAGP PMID:20305046; IAGP PMID:20961965
- CXCR2 (C-X-C motif chemokine receptor 2): marker, IEP PMID:14596426
- CA2 (carbonic anhydrase 2): implicated, IDA PMID:12806141
- CD40LG (CD40 ligand): implicated via orthology, IEA based on Cd40lg (Mmu) | marker, IEP PMID:20726330
- JAK1 (Janus kinase 1): implicated via orthology, IEA based on Jak1 (Mmu)
- CD80 (CD80 molecule): marker, IEP PMID:20653937
- FCGR2C (Fc gamma receptor IIc (gene/pseudogene)): implicated via orthology, IEA based on Fcgr2b (Mmu)
- CD46 (CD46 molecule): marker, IEP PMID:22247341
- IL10 (interleukin 10): implicated, IAGP PMID:12486603
- RPL14 (ribosomal protein L14): implicated, IDA PMID:12051391
- DNMT1 (DNA methyltransferase 1): marker, IEP PMID:21595664
- C2 (complement C2): marker, IEP PMID:6409476
- INPP5D (inositol polyphosphate-5-phosphatase D): implicated via orthology, IEA based on Inpp5d (Mmu)
- KLKB1 (kallikrein B1): implicated, IAGP PMID:19307730
- THBD (thrombomodulin): marker, IEP PMID:18484695
- IKZF3 (IKAROS family zinc finger 3): implicated via orthology, IEA based on Ikzf3 (Mmu)
- FCGR2A (Fc gamma receptor IIa): marker, IEP PMID:14747618 | implicated via orthology, IEA based on Fcgr2b (Mmu) | implicated, IAGP; IAGP PMID:21719445; IDA PMID:17557887; 3 more
- GADD45A (growth arrest and DNA damage inducible alpha): implicated via orthology, IEA based on Gadd45a (Mmu)
- HLA-DQB1 (major histocompatibility complex, class II, DQ beta 1): implicated, IAGP PMID:12651073; IAGP PMID:18552411; IAGP PMID:21658414
- IL23R (interleukin 23 receptor): marker, IEP PMID:21110900
- HSPA1A (heat shock protein family A (Hsp70) member 1A): implicated, IAGP PMID:20498198
- NAT2 (N-acetyltransferase 2): implicated, IAGP PMID:10599336
- IL13 (interleukin 13): marker, IEP PMID:12051401
- LDLR (low density lipoprotein receptor): marker, IEP PMID:19811272
- SFTPD (surfactant protein D): marker, IEP PMID:19833760
- INA (internexin neuronal intermediate filament protein alpha): implicated, IDA PMID:20559547
- FCGR3A (Fc gamma receptor IIIa): implicated, IAGP PMID:18625651; IAGP PMID:25154742 | marker, IEP PMID:21370226
- PTPRC (protein tyrosine phosphatase receptor type C): implicated via orthology, IEA based on Ptprc (Mmu)
- C4B_2 (complement component 4B (Chido/Rodgers blood group), copy 2): implicated via orthology, IEA based on C4b (Mmu)
- PPP2R2B (protein phosphatase 2 regulatory subunit Bbeta): marker, IEP PMID:21746932
- C1QA (complement C1q A chain): implicated via orthology, IEA based on C1qa (Mmu)
- TLR9 (toll like receptor 9): implicated, IAGP PMID:19130296
- HSPD1 (heat shock protein family D (Hsp60) member 1): marker, IEP PMID:8255671
- CCR5 (C-C motif chemokine receptor 5): marker, IEP PMID:21180278
- P2RY12 (purinergic receptor P2Y12): marker, IEP PMID:15304052
- PDCD1 (programmed cell death 1): implicated via orthology, IEA based on Pdcd1 (Mmu) | implicated, IAGP PMID:17228327; IDA PMID:19116915
- RASSF5 (Ras association domain family member 5): implicated via orthology, IEA based on Rassf5 (Mmu)
- PRF1 (perforin 1): marker, IEP PMID:21906646
- AGER (advanced glycosylation end-product specific receptor): implicated, IAGP PMID:22513366
- JUNB (JunB proto-oncogene, AP-1 transcription factor subunit): implicated via orthology, IEA based on Junb (Mmu)
- DNASE1 (deoxyribonuclease 1): implicated via orthology, IEA based on Dnase1 (Mmu) | implicated, IAGP
- FCGR2B (Fc gamma receptor IIb): implicated, IAGP PMID:19502269; IAGP; IAGP PMID:15153543; 2 more | implicated via orthology, IEA based on Fcgr2b (Mmu)
- TNF (tumor necrosis factor): implicated, IAGP PMID:11607787 | marker, IEP PMID:15642275; IEP PMID:22660635
- TNFRSF1A (TNF receptor superfamily member 1A): marker, IEP PMID:8393677
- CA1 (carbonic anhydrase 1): implicated, IDA PMID:12806141
- LPA (lipoprotein(a)): marker, IEP PMID:20026018
- MBL2 (mannose binding lectin 2): implicated, IAGP PMID:11561111; IAGP PMID:21510992
- CLU (clusterin): marker, IEP PMID:10090169
- CCR3 (C-C motif chemokine receptor 3): marker, IEP PMID:21180278
- CFH (complement factor H): implicated, IAGP PMID:21637784
- TNFRSF1B (TNF receptor superfamily member 1B): marker, IEP PMID:8393677
- CHAF1A (chromatin assembly factor 1 subunit A): implicated, IDA PMID:24836587
- PTPN22 (protein tyrosine phosphatase non-receptor type 22): implicated, IAGP PMID:18981062; IAGP PMID:23950893; IAGP PMID:17092257; 1 more

Associated genes: implicated, IAGP (5):
CR2, DNASE1L3, IRF5, TLR5, TREX1

Shown not to apply (9):
- DNMT1 : not marker, IEP PMID:18194272
- CRP : not implicated, IDA PMID:20039408
- TAP1 (transporter 1, ATP binding cassette subfamily B member): not implicated, IAGP PMID:9014588
- CIITA : not implicated, IAGP PMID:17711409
- TAP2 : not implicated, IAGP PMID:9014588
- TNFRSF1B : not implicated, IAGP PMID:11607787
- FCGR2A : not implicated, IAGP PMID:11561111
- CCL2 : not implicated, IAGP PMID:11844145
- FCGR2B : not implicated, IAGP PMID:26084639

Further genes annotated to more specific terms (13):
- APOC3 (apolipoprotein C3)
- CFB (complement factor B)
- COL1A1 (collagen type I alpha 1 chain)
- CSF1 (colony stimulating factor 1)
- EGF (epidermal growth factor)
- HLA-DQA1 (major histocompatibility complex, class II, DQ alpha 1)
- ITGAM (integrin subunit alpha M)
- MIR125A (microRNA 125a)
- MPO (myeloperoxidase)
- NR3C1 (nuclear receptor subfamily 3 group C member 1)
- OTUB1 (OTU deubiquitinase, ubiquitin aldehyde binding 1)
- SNRPE (small nuclear ribonucleoprotein polypeptide E)
- TNFRSF11B (TNF receptor superfamily member 11b)

Disease: systemic lupus erythematosus
A lupus erythematosus that is an inflammation of connective tissue marked by skin rashes, joint pain and swelling, inflammation of the kidneys and inflammation of the tissue surrounding the heart.
Identifier: DOID:9074
Synonyms: disseminated lupus erythematosus; Libman Sacks disease; lupus erythematosus disseminatus; SLE; SLEH1; SLE - systemic lupus erythematosus
Parent terms: is a connective tissue disease; is a lupus erythematosus; is a Inflammation
Child terms with annotated genes: lupus nephritis (33)
